Organism: Rattus norvegicus
Source: miEAA, GO Annotations indirect mature

microRNAs (2):
rno-miR-34a-5p, rno-miR-34a-3p

microRNA set: Notch signaling pathway involved in regulation of secondary heart field cardioblast proliferation (GO:0003270)
